GO term: negative regulation of phosphatidylcholine biosynthetic process
Species: Rattus norvegicus
Database: Gene Ontology annotations
Description: Any process that stops, prevents or reduces the frequency, rate or extent of phosphatidylcholine biosynthetic process.
Identifier: GO:2001246
Synonyms: negative regulation of phosphatidylcholine anabolism; negative regulation of phosphatidylcholine biosynthesis; negative regulation of phosphatidylcholine formation; negative regulation of phosphatidylcholine synthesis
Parent terms: is a negative regulation of phospholipid biosynthetic process; is a regulation of phosphatidylcholine biosynthetic process
Regulates: negatively regulates phosphatidylcholine biosynthetic process
Aspect: biological process
Evidence codes: ISO sequence orthology

Genes annotated directly (1):
- Lpcat1 (lysophosphatidylcholine acyltransferase 1): acts upstream of or within, ISO
